Transcription factor: ZNF781 (zinc finger protein 781 (pseudogene))
Species: Homo sapiens
Database: ChEA3 tissue library, fibroblast
Content: genes co-expressed with the factor in samples of this tissue

Co-expressed genes (300):
MARCKSL1P2, H4C1, ARGFXP1, SHF, OR51E2, ODAD1, TTI2, H2BC3, NCKAP1L, ZFR2, GTF2IRD2, CD6, U91328.2, AC098614.2, TSPAN10, ZGLP1, ANKRD30B, NPHP1, ATP5PD, GPR137C, ISCA1, LGR6, H4C13, EFCAB12, TMEM120B,
ACSF2, H2AC12, ST8SIA1, AZU1, ARGFX, RTCA, H2AC7, E2F3P2, ATG16L2, CCL16, GPR4, OSBPL10, KLHL2, DDX25, YEATS2, TUBD1, PTCH2, S1PR3, ZNF3, PCDHGB8P, C20orf144, SLC24A4, XYLT2, KY, SULT1C2,
H4C9, KIAA0586, RAB37, ZNF90P3, DACT3, H4C2, SLC28A2, H2BC2P, H4C16, HS3ST2, DPP9, SIAE, NOX5, DDX19A, VENTX, PLCD4, ZNF835, CCDC24, AMT, LNX2, WDR31, KCNMB4, H2BC20P, PRMT7, H4C11,
LAIR1, SLC1A6, BLTP3A, H2AC15, DNAL1, CTD-2369P2.10, TOR3A, KIR2DL2, H3C13, ZNF623, NPAP1P3, DAGLB, ZNF500, BRIX1, H4C8, SEC22A, NUGGC, H2BC11, AC011515.2, H2AC4, TMEM107, LASP1NB, PGPEP1, SGSM2, ADGRD2,
H4C5, H3P4, ZNF277, AC002314.4, AKIP1, VPS50, EPHA3, DAND5, H4C15, TEDDM1, ZSCAN5A, SLC16A10, INMT, MICA, MAP3K11, SPIB, ZNF638, AC111200.2, CHAF1B, CDC5L, FKRP, GRAMD4P5, NEK4, H2BC17, H2AC21,
H4C6, GNPTAB, MATCAP2, TMEM130, GTF3C5, SPATA32, ADGRF1, D2HGDH, NDRG3, INTS10, CDY3P, OR2T2, MRPS17P1, ICA1L, DUX4L45, SPAG7, SAMD13, ANKRD62, PTCH1, MAPK12, RIMBP3, TCF7L1, VTI1A, FAM197Y4, ELAPOR1,
GSTO2, HEMK1, NGRN, H2AC2P, FOXR2, NDUFS7, LILRA5, RBMY2EP, RP11-483E23.2, H4C4, OPRK1, POMZP3, DEF8, OR2B11, HMOX2, GREB1, NDUFB1, ACOXL, ZSCAN31, RP11-358N4.3, ANGPT2, C5AR2, OR51F2, BAGE2, RP11-497H16.5,
RP11-285M22.2, GLRX5, H2BC10, PRDM12, RP11-1217F2.9, MIGA1, ZNF556, H3C12, PRNT, HNF1B, PLA2G4D, EHMT1, DBP, REXO1L11P, ADPRHL1, TSPY6P, BRAT1, H2BC15, H2BC7, H2AC8, TMEM235, CICP9, KRT71, TAF1D, RP11-231P20.6,
ALDH8A1, SLC11A1, MIR9-1HG, OR2Q1P, ANKRD13D, AC004386.4, ADRB1, ZNF382, ELOA3BP, SERAC1, CPT2, SATB2, CTD-3020H12.3, SSTR4, PPP1R1AP2, ERVW-2, OR10H2, PPIAL4G, H4C14, VN1R4, KRTAP12-3, RP1-62D2.4, DNAI4, CAPZA3, OR9Q2,
PPIE, RP11-26H16.4, DEFB4A, TSPY2, MS4A2, CELF4, NFATC3, CICP1, HINT3, ODAPH, SCLY, TXK, RP11-473P24.2, KRTAP10-2, FBXO48, OR1D3P, PEX26, AC090283.3, GSG1L2, MTCYBP24, OAZ3, TMEM248P1, AL358852.1, F9, ANKZF1,
H2AC16, RIMBP3B, OR13C1P, HES7, RP11-301G19.2, RP11-62G11.1, ATP7A, H2BC27P, RP11-570L14.1, OR10J8P, RP11-333E13.4, ADAMTS18, GCM1, BLCAP, LCE1C, RAB29, H2BC4, UAP1L1, H3C3, HLCS, RP11-229P13.2, RP11-354K4.1, PPP4R3B, NOVA1, OR4F16,
OR4F29, CUBNP3, RHNO1, BRF1, CDY19P, PRELID1P2, MSX1, LCE3E, YWHAEP7, AC004980.10, PLEKHJ1, RP11-572H4.1, RP11-515C16.1, MPZL3, H4C12, TRIM64EP, RP11-566K19.12, GPR31, RP11-403B2.3, CPA1, TBR1, ZAR1L, KIN, CABYRP1, RP11-47A17.2
